Organism: Drosophila melanogaster
Source: FlyBase gene groups

Members (6):
- iav (inactive)
- Trpgamma
- nan (nanchung)
- brv1 (brivido-1)
- pain (painless)
- nompC (no mechanoreceptor potential C)

Gene group: Mechanosensitive transient receptor potential ion channels (MECH-TRP)
Identifier: FBgg0001937
Parent terms: subgroup of Mechanosensitive ion channel subunits (MECHO)
